Organism: Saccharomyces cerevisiae
Source: TFLink, small-scale evidence

Targets (28):
- ANT1 (Ant1p): chromatin immunoprecipitation assay,electrophoretic mobility shift assay,tag visualisation by enzyme assay,western blot [Yeastract]; PMID 24170807, 12071844, 30073202
- CIT1 (citrate (Si)-synthase CIT1): northern blot [Yeastract]; PMID 9774671, 24170807
- CRC1 (carnitine:acyl carnitine antiporter): chromatin immunoprecipitation assay,northern blot [Yeastract]; PMID 24170807, 18285336, 30073202, 9774671
- CTA1 (catalase A): array technology/partial DNA sequence identification by hybridization,chromatin immunoprecipitation array,chromatin immunoprecipitation assay,footprinting,northern blot,reverse transcription pcr,tag visualisation by enzyme assay,western blot [Yeastract]; PMID 25355315, 8972187, 9774671, 15343339, 12071844, 30073202 and 5 more
- DCI1 (putative dodecenoyl-CoA isomerase DCI1): array technology/partial DNA sequence identification by hybridization,northern blot [Yeastract]; PMID 17551510, 24170807, 9774671
- ECI1 (dodecenoyl-CoA isomerase): array technology/partial DNA sequence identification by hybridization,chromatin immunoprecipitation assay,northern blot [Yeastract]; PMID 9774671, 18285336, 24170807, 17551510
- EEB1 (medium-chain fatty acid ethyl ester synthase/esterase): array technology/partial DNA sequence identification by hybridization,chromatin immunoprecipitation assay,northern blot [Yeastract]; PMID 24170807, 17551510, 30073202, 9774671
- FAA2 (medium-chain fatty acid-CoA ligase FAA2): array technology/partial DNA sequence identification by hybridization,chromatin immunoprecipitation array,chromatin immunoprecipitation assay,reverse transcription pcr [Yeastract]; PMID 25355315, 15343339, 30073202, 17551510, 24170807, 20139423
- FOX2 (bifunctional hydroxyacyl-CoA dehydrogenase/enoyl-CoA hydratase FOX2): array technology/partial DNA sequence identification by hybridization,chromatin immunoprecipitation assay,northern blot,reverse transcription pcr [Yeastract]; PMID 19056732, 25355315, 9774671, 30073202, 17551510, 24170807 and 1 more
- IFA38 (ketoreductase): chromatin immunoprecipitation assay,northern blot [Yeastract]; PMID 24170807, 9774671, 30073202
- INO1 (inositol-3-phosphate synthase INO1): array technology/partial DNA sequence identification by hybridization,chromatin immunoprecipitation assay,electrophoretic mobility shift assay [Yeastract]; PMID 10403405, 17551510, 24170807, 30073202
- IZH2 (PAQR-type receptor): array technology/partial DNA sequence identification by hybridization,chromatin immunoprecipitation assay,northern blot [Yeastract]; PMID 9774671, 20385592, 30073202, 24170807, 18285336
- PDR1 (drug-responsive transcription factor PDR1): chromatin immunoprecipitation assay,electrophoretic mobility shift assay,tag visualisation by enzyme assay,western blot [Yeastract]; PMID 24170807, 12071844, 30073202
- PEX11 (Pex11p): chromatin immunoprecipitation assay,northern blot [Yeastract]; PMID 24170807, 18285336, 30073202, 9774671
- PEX25 (Pex25p): array technology/partial DNA sequence identification by hybridization,electrophoretic mobility shift assay [Yeastract]; PMID 17551510, 24170807, 12709061
- PIP2 (oleate-activated transcription factor PIP2): array technology/partial DNA sequence identification by hybridization,chromatin immunoprecipitation assay,northern blot [Yeastract]; PMID 9774671, 30073202, 23088601, 17551510, 24170807, 18285336
- POT1 (acetyl-CoA C-acyltransferase): array technology/partial DNA sequence identification by hybridization,chromatin immunoprecipitation assay,electrophoretic mobility shift assay,northern blot,reverse transcription pcr,western blot [Yeastract]; PMID 19056732, 25355315, 8972187, 9774671, 12071844, 30073202 and 5 more
- POX1 (acyl-CoA oxidase): array technology/partial DNA sequence identification by hybridization,chromatin immunoprecipitation assay,electrophoretic mobility shift assay,northern blot,reverse transcription pcr [Yeastract]; PMID 25355315, 8972187, 9774671, 30073202, 17551510, 8662598 and 4 more
- PTK1 (putative serine/threonine protein kinase PTK1): array technology/partial DNA sequence identification by hybridization,chromatin immunoprecipitation assay,electrophoretic mobility shift assay,northern blot,reverse transcription pcr,western blot [Yeastract]; PMID 19056732, 25355315, 8972187, 9774671, 12071844, 30073202 and 5 more
- PXA1 (ATP-binding cassette long-chain fatty acid transporter PXA1): array technology/partial DNA sequence identification by hybridization,reverse transcription pcr [Yeastract]; PMID 17551510, 28321934, 24170807
- PXA2 (ATP-binding cassette long-chain fatty acid transporter PXA2): array technology/partial DNA sequence identification by hybridization,reverse transcription pcr [Yeastract]; PMID 17551510, 28321934, 24170807
- QDR1 (multidrug transporter): chromatin immunoprecipitation array,chromatin immunoprecipitation assay,northern blot [Yeastract]; PMID 15343339, 9774671, 18285336, 24170807
- SMK1 (mitogen-activated protein kinase SMK1): reverse transcription pcr [Yeastract]; PMID 19583587, 24170807
- SPS18 (Sps18p): reverse transcription pcr,tag visualisation by enzyme assay [Yeastract]; PMID 19583587, 24170807
- SPS19 (2,4-dienoyl-CoA reductase (NADPH)): array technology/partial DNA sequence identification by hybridization,northern blot,reverse transcription pcr,tag visualisation by enzyme assay [Yeastract]; PMID 19583587, 25355315, 10589836, 9774671, 17551510, 24170807 and 2 more
- TES1 (palmitoyl-CoA hydrolase): array technology/partial DNA sequence identification by hybridization,chromatin immunoprecipitation assay,northern blot [Yeastract]; PMID 24170807, 9774671, 30073202, 17551510
- UBA2 (E1 ubiquitin-activating protein UBA2): array technology/partial DNA sequence identification by hybridization,chromatin immunoprecipitation assay,northern blot [Yeastract]; PMID 9774671, 30073202, 23088601, 17551510, 24170807, 18285336
- YJL218W (acetyltransferase): chromatin immunoprecipitation assay,northern blot [Yeastract]; PMID 24170807, 9774671, 30073202

Transcription factor: OAF1 (oleate-activated transcription factor OAF1)
